# sclerotome condensation

Organism: Mus musculus
Source: Alliance of Genome Resources curated wild-type expression
Aspect: anatomical structure

Genes expressed here (6):
- Zfp503 (zinc finger protein 503): (TS19, RNA in situ) PMID:18351672
- Mdk (midkine): (TS19, immunohistochemistry) PMID:8537330
- Hoxa7 (homeobox A7): (TS19, RNA in situ) PMID:2575552
- Tll1 (tolloid-like): (TS19, RNA in situ) PMID:10331975
- Hoxa6 (homeobox A6): (TS19, RNA in situ) PMID:2575552
- Hoxa5 (homeobox A5): (TS19, RNA in situ) PMID:2575552

Identifier: EMAPA:17395
Parent terms: part of axial skeleton
